Serrated polyposis syndrome
Homo sapiens, Orphanet rare diseases and associated genes

A rare, genetic intestinal disease characterized by the presence of multiple (usually large) hyperplastic/serrated colorectal polyps, usually with a pancolonic distribution. Histology reveals hyperplastic polyps, sessile serrated adenomas (most common), traditional serrated adenomas or mixed polyps. It is associated with an increased personal and familial (first-degree relatives) risk of colorectal cancer.

Identifier: ORPHA:157798
Parent terms: is a Intestinal polyposis syndrome; is a Genetic intestinal polyposis

Associated genes (1):
- RNF43 (ring finger protein 43): disease-causing germline mutation(s), PMID:27081527
